# regulation of nephron tubule epithelial cell differentiation

Organism: Homo sapiens
Source: Gene Ontology annotations
Aspect: biological process
Evidence codes: IEA electronic annotation; ISS sequence or structural similarity

Any process that modulates the frequency, rate or extent of nephron tubule epithelial cell differentiation.

Genes annotated directly (2):
- CTNNB1 (catenin beta 1): involved in, ISS; IEA
- GATA3 (GATA binding protein 3): involved in, ISS; IEA

Further genes annotated to more specific terms (7):
- PROM1 (prominin 1)
- PAX2 (paired box 2)
- CD24 (CD24 molecule)
- LHX1 (LIM homeobox 1)
- OSR1 (odd-skipped related transcription factor 1)
- LIF (LIF interleukin 6 family cytokine)
- STAT1 (signal transducer and activator of transcription 1)

Identifier: GO:0072182
Parent terms: is a regulation of epithelial cell differentiation involved in kidney development
Regulates: regulates nephron tubule epithelial cell differentiation
Child terms with annotated genes: negative regulation of nephron tubule epithelial cell differentiation (2); regulation of metanephric nephron tubule epithelial cell differentiation (3); positive regulation of nephron tubule epithelial cell differentiation (3)
